Transcription factor: IRF5 (interferon regulatory factor 5)
Species: Homo sapiens
Database: ChEA3 tissue library, lung
Content: genes co-expressed with the factor in samples of this tissue

Co-expressed genes (300):
SLAMF8, FAM89A, PLBD1, MCOLN1, FGR, ATP6AP1, MARCO, CD68, HCK, IRF8, CXCL16, C1QA, ABCG1, C1QB, SNX10, NAGPA, CYRIA, MS4A4A, FCGRT, PILRA, RNF13, CD86, PIK3AP1, HEXB, FBP1,
CYP27A1, C1orf162, VSIG4, CAPG, NCF1C, IFI30, RNF130, CD300C, CD300LF, CTSS, SLC31A2, TKTL1, IL1RN, SIRPB1, PLIN2, OSCAR, LAIR1, TMEM255A, C3AR1, LAPTM5, THEMIS2, HLA-DPB1, ARL11, ALOX5AP, CTSD,
DPEP2, ALOX5, GRN, HLA-DQB1, SLC11A1, HLA-DRA, TYROBP, GPR137B, MAN2B1, OLR1, MT1HL1, LYN, TREM1, GLIPR2, RNASET2, CCL3, FCER1G, EMILIN2, TCN2, RPS6KA1, GUSB, STX11, STAC, HLA-DMA, KLF11,
RNASE6, TFEC, RPS26P56, SECTM1, SYK, NLRC4, LRRC10, PSAP, LYSET, RAB20, ATP5MC1P8, HLA-DPA1, RP11-533F5.2, MTND6P13, HLA-DRB1, RP11-63P12.2, KRT25, RP11-383J24.2, RP11-38O23.7, RP11-32A1.2, RP4-631H13.4, RP11-638O6.1, CTD-2410N18.1, CCRL2, PPT1,
LY86, RPL36AP10, FCGR3A, FIG4, ATP5MKP1, MTND4P13, TREM2, HK3, LRRC25, AC104297.1, CTXN3, SIGLEC9, P2RX7, HLA-DMB, KRT18P26, SOAT1, LILRB4, COX6B1P4, MS4A7, TPP1, SPI1, CCR1, RP11-539G18.1, PTAFR, AC069154.4,
SLC49A3, MYD88, RPL12P32, GCHFR, PTPN6, ALAS1, NCF2, MS4A14, RIPK2, RP11-448G4.2, ADA2, CD53, RPSAP5, GLDCP1, CCL18, RPL21P65, RP11-54C4.2, STAT5A, RP11-40H20.5, MRRFP1, MGAT1, SOWAHD, NR1H3, RP11-386G11.11, HLA-DRB3,
NOD2, ADPRH, GLUL, CD300A, RP11-4M23.4, CD74, LILRB3, LILRB1, AOX2P, RPS2P35, IFNGR2, NCF1, WI2-1896O14.1, IL3RA, FBXO6, PLEKHO2, GNA15, NCF4, C1QC, TMBIM1, SLC6A12, DNASE2, FLVCR2, IL10RB, TNFSF12,
RP11-956J14.2, CTSB, RPL21P41, ATP6V1B2, PIK3R5, IL10, KMO, TLR7, ZP1, TYMP, CD163, FTL, PTPRO, BPIFC, C8B, OSBPL11, CSTB, AC011242.5, AC079834.1, CD33, FABP4, ALDH2, AC093107.7, CEACAM21, NAPSB,
RP11-367H5.8, ARRDC4, ENPP4, OASL, RPS4XP4, UNC93B1, ITGAM, SLC7A7, AC006014.7, TRPV2, AC073325.2, MCEMP1, ACP5, DCSTAMP, AC012065.5, GRB2, HLA-DRB7, PPP3CC, RPS3P7, RIN3, TCIRG1, RP11-195C7.2, RRAGD, CREG1, TSPO,
CTAGE16P, SQOR, PPARG, RP11-563H6.1, CTB-134H23.3, GPA33, ITGB2, PRSS36, SLC2A3, TSPYL6, RBP4, NCKAP1L, RPL23AP44, ELOCP3, BHLHE41, TLR1, FDX1, SIRPB2, PRAC1, DOK3, RMDN3, CD101, SCPEP1, PLA2G15, GPD1,
RP11-114F3.5, SLC66A3, AP5B1, CPA2, CTBS, TNFSF13, ADAP2, SAMD7, MYO1G, SYNGR2, C17orf67, PRAM1, RPL21P107, RETN, APOC2, APOE, LDHD, STXBP2, TUBBP6, FTH1, SLC15A3, AOX3P, TBXAS1, CD14, TOM1,
TMEM150B, CSGALNACT2, LIPA, SLCO2B1, THBD, SLC47A1, FPR3, PARVG, RPL17P17, KCNA3, NECAP2, RPL32P31, MMP19, ACSL1, ZNF821, SNX2, LPL, PSMA2P1, AIF1, PIM3, PLEKHB2, ZMYND15, CASP1, SLC9A7P1, CNDP2
